microRNA set: 5-Fluorouracil
Species: Homo sapiens
Database: miEAA, SM2miR mature

microRNAs (211):
hsa-miR-3133, hsa-miR-638, hsa-miR-758-3p, hsa-miR-1275, hsa-miR-4703-5p, hsa-miR-4732-5p, hsa-miR-3167, hsa-miR-2355-3p, hsa-miR-556-5p, hsa-miR-30c-2-3p, hsa-miR-3945, hsa-let-7d-5p, hsa-miR-4475, hsa-miR-429, hsa-miR-383-5p, hsa-miR-4773, hsa-miR-3192-5p, hsa-miR-16-5p, hsa-miR-122b-5p, hsa-miR-371a-5p, hsa-let-7e-5p, hsa-miR-1251-5p, hsa-miR-1915-3p, hsa-miR-519c-5p, hsa-miR-10b-5p,
hsa-miR-574-5p, hsa-miR-132-3p, hsa-miR-93-5p, hsa-miR-18a-5p, hsa-miR-141-3p, hsa-miR-19a-3p, hsa-miR-4680-3p, hsa-miR-34c-3p, hsa-miR-4464, hsa-miR-15b-5p, hsa-miR-548f-5p, hsa-miR-30e-5p, hsa-miR-152-3p, hsa-miR-558, hsa-miR-4306, hsa-miR-3153, hsa-miR-4428, hsa-miR-4796-3p, hsa-miR-146b-5p, hsa-miR-4474-3p, hsa-miR-302f, hsa-miR-1286, hsa-miR-3668, hsa-miR-1912-3p, hsa-miR-1304-5p,
hsa-miR-3174, hsa-miR-921, hsa-miR-203b-3p, hsa-miR-10a-3p, hsa-miR-2052, hsa-miR-222-3p, hsa-miR-3152-3p, hsa-miR-3911, hsa-miR-25-3p, hsa-miR-889-5p, hsa-miR-4693-5p, hsa-let-7g-5p, hsa-miR-4791, hsa-miR-501-5p, hsa-miR-4777-5p, hsa-miR-4804-5p, hsa-miR-4716-3p, hsa-miR-3134, hsa-miR-4735-3p, hsa-miR-1277-3p, hsa-miR-4652-5p, hsa-miR-145-5p, hsa-miR-26b-5p, hsa-miR-199a-5p, hsa-miR-191-5p,
hsa-miR-486-3p, hsa-miR-103a-3p, hsa-miR-340-5p, hsa-miR-27b-5p, hsa-miR-4759, hsa-miR-633, hsa-miR-197-3p, hsa-miR-4662a-3p, hsa-miR-30a-5p, hsa-miR-3914, hsa-miR-454-3p, hsa-miR-628-5p, hsa-miR-4678, hsa-miR-423-5p, hsa-miR-4700-5p, hsa-miR-200b-3p, hsa-miR-29a-3p, hsa-miR-151a-5p, hsa-miR-4674, hsa-miR-4298, hsa-miR-194-5p, hsa-miR-218-5p, hsa-miR-378i, hsa-miR-106a-5p, hsa-miR-3163,
hsa-miR-936, hsa-miR-4729, hsa-miR-4271, hsa-miR-10a-5p, hsa-miR-1252-5p, hsa-miR-671-5p, hsa-miR-23b-3p, hsa-miR-24-3p, hsa-miR-3149, hsa-let-7f-5p, hsa-miR-23a-3p, hsa-miR-708-5p, hsa-miR-151a-3p, hsa-miR-1262, hsa-miR-765, hsa-miR-184, hsa-miR-137-3p, hsa-miR-31-5p, hsa-miR-3606-5p, hsa-miR-29b-1-5p, hsa-miR-1-3p, hsa-miR-617, hsa-miR-17-5p, hsa-miR-299-5p, hsa-miR-149-3p,
hsa-miR-183-3p, hsa-miR-185-5p, hsa-miR-190a-5p, hsa-miR-320a-3p, hsa-miR-320c, hsa-miR-4661-3p, hsa-miR-4797-5p, hsa-miR-4635, hsa-miR-320d, hsa-miR-210-3p, hsa-miR-4772-5p, hsa-miR-494-3p, hsa-miR-15a-5p, hsa-miR-365a-3p, hsa-let-7a-5p, hsa-miR-9-3p, hsa-miR-4723-3p, hsa-miR-128-3p, hsa-miR-4795-5p, hsa-miR-4676-5p, hsa-miR-410-5p, hsa-miR-1268a, hsa-miR-3679-5p, hsa-miR-200c-3p, hsa-miR-4779,
hsa-miR-4774-5p, hsa-let-7b-5p, hsa-miR-3658, hsa-miR-1246, hsa-miR-4778-5p, hsa-miR-627-5p, hsa-miR-663a, hsa-miR-374b-5p, hsa-miR-3614-3p, hsa-miR-92a-3p, hsa-miR-4765, hsa-miR-125a-5p, hsa-miR-27b-3p, hsa-miR-21-5p, hsa-miR-574-3p, hsa-miR-711, hsa-miR-106b-5p, hsa-miR-140-3p, hsa-miR-575, hsa-miR-195-5p, hsa-miR-1226-5p, hsa-miR-4460, hsa-miR-3682-3p, hsa-miR-182-5p, hsa-miR-135b-5p,
hsa-miR-2116-5p, hsa-miR-4720-3p, hsa-miR-224-5p, hsa-miR-4504, hsa-miR-4518, hsa-miR-766-3p, hsa-miR-1910-5p, hsa-miR-155-5p, hsa-miR-4509, hsa-miR-525-3p, hsa-miR-592, hsa-miR-877-5p, hsa-miR-133a-3p, hsa-miR-559, hsa-miR-203a-3p, hsa-miR-3659, hsa-miR-4450, hsa-miR-4476, hsa-miR-147a, hsa-miR-342-3p, hsa-miR-34a-5p, hsa-miR-3662, hsa-miR-27a-3p, hsa-miR-3146, hsa-miR-7-5p,
hsa-miR-20a-5p, hsa-miR-454-5p, hsa-miR-522-3p, hsa-miR-1229-3p, hsa-miR-3692-5p, hsa-miR-519a-3p, hsa-miR-4453, hsa-miR-379-5p, hsa-miR-206, hsa-miR-3672, hsa-miR-4470
